# 4-Hydroxynonenal

Organism: Homo sapiens
Source: DSigDB
Evidence: ChEMBL activity

Targets (1):
- TRPA1 (transient receptor potential cation channel subfamily A member 1)
